Organism: Rattus norvegicus
Source: Gene Ontology annotations
Aspect: biological process
Evidence codes: IBA biological aspect of ancestor; IEA electronic annotation; ISO sequence orthology

Genes annotated directly (4):
- Tut7 (terminal uridylyl transferase 7): involved in, IEA; ISO
- Tut1 (terminal uridylyl transferase 1, U6 snRNA-specific): involved in, IBA
- Dis3l2 (DIS3-like 3'-5' exoribonuclease 2): involved in, IEA
- Tut4 (terminal uridylyl transferase 4): involved in, IBA; IEA; ISO

GO term: polyuridylation-dependent mRNA catabolic process
The chemical reactions and pathways resulting in the breakdown of a messenger RNA (mRNA) molecule, initiated by the enzymatic addition of a sequence of uridylyl residues (polyuridylation) at the 3' end of the target mRNA.
Identifier: GO:1990074
Parent terms: is a mRNA catabolic process; is a modification-dependent macromolecule catabolic process; is a mRNA destabilization
